GO term: oxidoreductase activity, acting on NAD(P)H
Species: Caenorhabditis elegans
Database: Gene Ontology annotations
Description: Catalysis of an oxidation-reduction (redox) reaction in which NADH or NADPH acts as a hydrogen or electron donor and reduces a hydrogen or electron acceptor.
Identifier: GO:0016651
Parent terms: is a oxidoreductase activity
Child terms with annotated genes: NADH dehydrogenase activity (15); NADPH dehydrogenase activity (3); oxidoreductase activity, acting on NAD(P)H, heme protein as acceptor (4); oxidoreductase activity, acting on NAD(P)H, quinone or similar compound as acceptor (17); oxidoreductase activity, acting on NAD(P)H, oxygen as acceptor (8)
Aspect: molecular function
Evidence codes: IBA biological aspect of ancestor; IEA electronic annotation

Genes annotated directly (1):
- F20D6.11 (Rieske domain-containing protein): enables, IBA

Genes annotated directly: enables, IEA (6):
fre-1, gas-1, nduf-2.2, ndus-8, nuo-2, nuo-5

Further genes annotated to more specific terms (25):
- bli-3 (Dual oxidase 1)
- C26D10.3 (Pyridine nucleotide-disulfide oxidoreductase domain-containing protein 1)
- duox-2 (NAD(P)H oxidase (H2O2-forming))
- emb-8 (NADPH--cytochrome P450 reductase)
- F39B2.3 (15-oxoprostaglandin 13-reductase)
- fmo-1 (Flavin-containing monooxygenase)
- fmo-2 (Flavin-containing monooxygenase)
- fmo-3 (Flavin-containing monooxygenase)
- fmo-4 (Flavin-containing monooxygenase)
- fmo-5 (Flavin-containing monooxygenase)
- hpo-19 (NADH-cytochrome b5 reductase)
- ND1 (NADH dehydrogenase subunit 1)
- ND2 (NADH dehydrogenase subunit 2)
- ND3 (NADH dehydrogenase subunit 3)
- ND4 (NADH dehydrogenase subunit 4)
- ND5 (NADH dehydrogenase subunit 5)
- ND6 (NADH dehydrogenase subunit 6)
- ndfl-4
- nduf-7 (putative NADH dehydrogenase)
- nduv-2 (putative NADH dehydrogenase)
- nuo-1 (NADH dehydrogenase)
- rad-8 (Reticulon-4-interacting protein 1, mitochondrial)
- T05H4.4 (NADH-cytochrome b5 reductase)
- wah-1 (Pyr_redox_2 domain-containing protein)
- Y52B11A.3 (Cytochrome-b5 reductase;cytochrome-b5 reductase)
